Organism: Xenopus laevis
Source: Gene Ontology annotations
Aspect: cellular component
Evidence codes: IEA electronic annotation; ISS sequence or structural similarity

Genes annotated directly (4):
- ercc4.L (excision repair cross-complementation group 4 L homeolog): located in, ISS
- nbn.L (nibrin L homeolog): is active in, ISS | located in, IEA
- rnf8.L (ring finger protein 8, E3 ubiquitin protein ligase L homeolog): located in, ISS
- rnf8.S (ring finger protein 8, E3 ubiquitin protein ligase S homeolog): located in, ISS

Genes annotated directly: located in, IEA (32):
acd.S, tnks2.S, telo2.L, tert.L, dhx36.L, dclre1b.L, nsmce1.L, ten1.L, hmbox1.L, atrx.L, tnks.S, nsmce4a.L, terf2.S, rad50.L, hmbox1.S, rad50.S, terf2.L, nsmce4a.S, sirt6.S, rif1.S, acd.L, stn1.S, wrn.L, sirt6.L, ctc1.S,
pot1.L, rbbp4.L, dhx36.S, rbbp4.S, terf1.L, mre11.L, smg6.L

Genes annotated directly: located in, ISS; IEA (5):
- smc5.S (structural maintenance of chromosomes 5 S homeolog)
- smc6.L (structural maintenance of chromosomes 6, gene 1 L homeolog)
- nsmce2.L (NSE2 (MMS21) homolog, SMC5-SMC6 complex SUMO ligasee L homeolog)
- lrwd1.L (leucine-rich repeats and WD repeat domain containing 1 L homeolog)
- terf2ip.L (TERF2 interacting protein L homeolog)

Further genes annotated to more specific terms (1):
tinf2.L

GO term: chromosome, telomeric region
The end of a linear chromosome, required for the integrity and maintenance of the end. A chromosome telomere usually includes a region of telomerase-encoded repeats the length of which rarely exceeds 20 bp each and that permits the formation of a telomeric loop (T-loop). The telomeric repeat region is usually preceded by a sub-telomeric region that is gene-poor but rich in repetitive elements. Some telomeres only consist of the latter part (for eg. D. melanogaster telomeres).
Identifier: GO:0000781
Parent terms: is a chromosomal region
Child terms with annotated genes: chromosome, telomeric repeat region (6)
